Gene set: Maturity-Onset Diabetes
Species: Homo sapiens
Database: Harmonizome dataset DisGeNET Gene-Disease Associations
Link: https://www.disgenet.org/browser/0/1/0/C1833382
Set type: disease
Association: gene-disease associations curated from genetic association studies
Measurement: genetic association by data aggregation from genome-wide association and other genetic association studies

Genes (105):
ABCC8, ADA, AKT2, ALB, APOB, APOC3, APOM, APPL1, APRT, ASIP, ATM, BAD, BLK, BRAF, BRCA2, C12orf43, CD36, CEL, CERKL, CREBBP, CRP, CYB5R4, EBI3, EGF, EHMT1,
EIF2AK3, FABP1, FAM167A, FANCD2, FBN2, FBP1, FOLR1, FOLR2, FOXA2, FUBP1, FXYD2, GAD1, GATA6, GCG, GCK, GCKR, GGT1, GGTLC3, GHRH, GIP, GLP1R, GPD1, HK1, HNF1A, HNF1B,
HNF4A, IAPP, IGF1, IL18R1, IL6R, INS, INS-IGF2, INSR, ISL1, KCNC4, KCNJ1, KCNJ11, KLF11, LEPR, LOC102723407, MAFA, MAP4K2, MED25, MFAP1, MTNR1B, NEUROD1, NEUROD4, NEUROG3, NKX6-1, NR2F2,
ONECUT1, PASK, PAX4, PCBD1, PCK1, PDHX, PDX1, PLCG1, PPARA, PPP1R3B, PRKG1, PSEN1, PSMD9, PTPN22, PTPRN, RAB14, RFX6, SACM1L, SCT, SERPINA7, SLC19A2, SLC2A1, SLC2A2, SLC30A10, SLC30A8,
TCF7, TGM2, TTR, WFS1, ZGLP1
